membrane depolarization during cardiac muscle cell action potential
Canis lupus familiaris, Gene Ontology annotations

The process in which cardiac muscle cell membrane potential changes in the depolarizing direction from the negative resting potential towards the positive membrane potential that will be the peak of the action potential.

Identifier: GO:0086012
Parent terms: is a membrane depolarization during action potential; part of cardiac muscle cell action potential
Child terms with annotated genes: membrane depolarization during AV node cell action potential (2); membrane depolarization during SA node cell action potential (3); membrane depolarization during Purkinje myocyte cell action potential (1); membrane depolarization during bundle of His cell action potential (2); membrane depolarization during atrial cardiac muscle cell action potential (2)
Aspect: biological process
Evidence codes: IBA biological aspect of ancestor; IEA electronic annotation

Genes annotated directly (4):
- SCN5A (sodium voltage-gated channel alpha subunit 5): involved in, IEA
- SCN10A (sodium voltage-gated channel alpha subunit 10): involved in, IEA
- SCN3B (sodium voltage-gated channel beta subunit 3): involved in, IBA; IEA
- SCN2B (sodium voltage-gated channel beta subunit 2): involved in, IBA; IEA

Further genes annotated to more specific terms (4):
CACNA1D CACNA2D1 CACNB2 HCN4
